abnormal anterior visceral endoderm morphology
Mus musculus, Mouse Genome Informatics, Mammalian Phenotype annotations of single-gene genotypes

any structural anomaly of the extraembryonic tissue that is responsible for the proper orientation of the anterior-posterior axis of the embryo and for appropriate patterning of adjacent embryonic tissue

Identifier: MP:0008533
Synonyms: abnormal AVE
Parent terms: is a abnormal visceral endoderm morphology
Child terms with annotated genes: absent anterior visceral endoderm (7)

Genes whose perturbation gives this phenotype (13):
- Apc (APC, WNT signaling pathway regulator): Apc<tm3Mmt>/Apc<tm3Mmt> PMID:12645927
- Cnbp (cellular nucleic acid binding protein): Cnbp<m1Hrb>/Cnbp<m1Hrb> PMID:12588852
- Flrt3 (fibronectin leucine rich transmembrane protein 3): Flrt3<tm1Kln>/Flrt3<tm2Kln> PMID:19056886; Flrt3<tm2Kln>/Flrt3<tm2Kln> PMID:19056886
- Gdf3 (growth differentiation factor 3): Gdf3<tm1Mms>/Gdf3<tm1Mms> PMID:16368929
- Hhex (hematopoietically expressed homeobox): Hhex<tm1.1Tmj>/Hhex<+> PMID:21445260
- Knk: Knk/Knk PMID:19877283
- Nodal (nodal growth differentiation factor): Nodal<tm1Mku>/Nodal<tm1.1Mku> PMID:11311163
- Plpp3 (phospholipid phosphatase 3): Plpp3<tm1Stw>/Plpp3<tm1Stw> PMID:12925589
- Pofut2 (protein O-fucosyltransferase 2): Pofut2<Gt(RST434)Byg>/Pofut2<Gt(RST434)Byg> PMID:20637190; Pofut2<tm2.2Bch>/Pofut2<tm2.2Bch> PMID:27297885
- Pou2f1 (POU domain, class 2, transcription factor 1): Pou2f1<tm1Cav>/Pou2f1<tm1Cav> PMID:20876643
- Qki (quaking, KH domain containing RNA binding): Qki<qk-k2>/Qki<qk-k2> PMID:16470614; Qki<qk-l1>/Qki<qk-l1> PMID:16470614
- Trim33 (tripartite motif-containing 33): Trim33<tm1.2Los>/Trim33<tm1.2Los> PMID:20573697
- Zic3 (zinc finger protein of the cerebellum 3): Zic3<tm1Bca>/Zic3<tm1Bca> PMID:16397896; Zic3<tm1Bca>/Y PMID:16397896

Further genes annotated to more specific terms (6):
- Bptf (bromodomain PHD finger transcription factor)
- Chd1 (chromodomain helicase DNA binding protein 1)
- Dab2 (disabled 2, mitogen-responsive phosphoprotein)
- Ino80 (INO80 complex subunit)
- Med12 (mediator complex subunit 12)
- Pknox1 (Pbx/knotted 1 homeobox)
